lymphocyte
Rattus norvegicus, TISSUES (Jensen lab), knowledge channel; confidence from 1 to 5

Any of the colorless weakly motile cells originating from stem cells and differentiating in lymphoid tissue (as of the thymus or bone marrow) that are the typical cellular elements of lymph, include the cellular mediators of immunity, and constitute 20 to 30 percent of the white blood cells of normal human blood.

Identifier: BTO:0000775
Parent terms: is a leukocyte; is a lymphoid cell
Child terms with annotated genes: T-lymphocyte (5); null cell (2); large granular lymphocyte (2)
Aspect: BrendaTissueOBO

Genes annotated directly (2):
- Ap2b1 (adaptor related protein complex 2 subunit beta 1): confidence 4, UniProtKB-RC
- Kcna3 (potassium voltage-gated channel subfamily A member 3): confidence 4, UniProtKB-RC

Further genes annotated to more specific terms (7):
- Canx (calnexin)
- Fcgr2a (Fc gamma receptor 2A)
- Gzmb (granzyme B)
- Gzmbl2
- Klrb1a (killer cell lectin like receptor subfamily B member 1A)
- Spn (sialophorin)
- Tnfrsf4 (TNF receptor superfamily member 4)
